Organism: Xenopus tropicalis
Source: Gene Ontology annotations
Aspect: biological process
Evidence codes: IBA biological aspect of ancestor

Genes annotated directly (3):
- glb1l2 (galactosidase beta 1 like 2): involved in, IBA
- glb1l (galactosidase beta 1 like): involved in, IBA
- glb1 (galactosidase beta 1): involved in, IBA

Further genes annotated to more specific terms (3):
galm galk1 gale

GO term: galactose catabolic process
The chemical reactions and pathways resulting in the breakdown of galactose, the aldohexose galacto-hexose.
Identifier: GO:0019388
Synonyms: galactose breakdown; galactose catabolism; galactose degradation
Parent terms: is a galactose metabolic process; is a hexose catabolic process
Child terms with annotated genes: beta-D-galactose catabolic process via UDP-galactose, Leloir pathway (3)
